# organic anion transmembrane transporter activity (GO:0008514)

Organism: Danio rerio
Source: FishEnrichr library GO Molecular Function 2018
Set type: genes annotated to a Gene Ontology molecular function

Genes (36):
- cftr (CF transmembrane conductance regulator)
- LOC100334356 (solute carrier organic anion transporter family member 1C1-like)
- LOC566378
- si:ch211-117c9
- slc25a17 (solute carrier family 25 member 17)
- slc25a23a (solute carrier family 25 member 23a)
- slc25a23b (solute carrier family 25 member 23b)
- slc25a24 (solute carrier family 25 member 24)
- slc25a24l (solute carrier family 25 member 24, like)
- slc25a25a (solute carrier family 25 member 25a)
- slc25a25b (solute carrier family 25 member 25b)
- slc25a42 (solute carrier family 25 member 42)
- slc26a1 (solute carrier family 26 member 1)
- slc26a10 (solute carrier family 26 member 10)
- slc26a2 (solute carrier family 26 member 2)
- slc26a3.1 (solute carrier family 26 member 3)
- slc26a4 (solute carrier family 26 member 4)
- slc26a5 (solute carrier family 26 member 5)
- slc26a6.1 (solute carrier family 26 member 6, tandem duplicate 1)
- slc26a6l1 (solute carrier family 26 member 6, like 1)
- slc35b2 (solute carrier family 35 member B2)
- slc35b3 (solute carrier family 35 member B3)
- slc35b4 (solute carrier family 35 member B4)
- slc4a1b (solute carrier family 4 member 1b (Diego blood group))
- slco1c1 (solute carrier organic anion transporter family, member 1C1)
- slco1d1 (solute carrier organic anion transporter family, member 1D1)
- slco1e1 (solute carrier organic anion transporter family, member 1E1)
- slco1f1 (solute carrier organic anion transporter family, member 1F1)
- slco1f2 (solute carrier organic anion transporter family, member 1F2)
- slco1f4 (solute carrier organic anion transporter family, member 1F4)
- slco2a1 (solute carrier organic anion transporter family, member 2A1)
- slco2b1 (solute carrier organic anion transporter family, member 2B1)
- slco3a1a (solute carrier organic anion transporter family member 3A1a)
- slco4a1 (solute carrier organic anion transporter family, member 4A1)
- slco5a1a (solute carrier organic anion transporter family member 5A1a)
- slco5a1b (solute carrier organic anion transporter family member 5A1b)
